GOBP_REGULATION_OF_ENDOSOME_TO_PLASMA_MEMBRANE_PROTEIN_TRANSPORT
Mus musculus, MSigDB 2026.2.Mm, GO biological process

regulation of endosome to plasma membrane protein transport

Exact source: GO:1905749

Members (6):
- Akap5 (A kinase anchor protein 5)
- Aldh7a1 (aldehyde dehydrogenase family 7, member A1)
- Arhgap44 (Rho GTPase activating protein 44)
- Commd1 (COMM domain containing 1)
- Gripap1 (GRIP1 associated protein 1)
- Zdhhc2 (zinc finger, DHHC domain containing 2)
